congenital disorder of glycosylation Id
Xenopus laevis, Alliance of Genome Resources disease annotations

A congenital disorder of glycosylation I that is characterized by severe neurologic involvement associated with dysmorphism and visual impairment and has material basis in homozygous or compound heterozygous mutation in the ALG3 gene on chromosome 3q27.

Identifier: DOID:0080556
Synonyms: ALG3-CONGENITAL DISORDER OF GLYCOSYLATION; ALG3-RELATED CONDITION; carbohydrate-deficient glycoprotein syndrome, type 4; CARBOHYDRATE-DEFICIENT GLYCOPROTEIN SYNDROME, TYPE IV; CDG1D; CDG Id
Parent terms: is a congenital disorder of glycosylation type I; is a autosomal recessive disease
Evidence codes: IEA electronic annotation

Associated genes (1):
- alg3.S (ALG3, alpha-1,3- mannosyltransferase S homeolog): implicated via orthology, IEA based on ALG3 (Hsa)
